Organism: Danio rerio
Source: Gene Ontology annotations
Aspect: biological process
Evidence codes: ISS sequence or structural similarity

Genes annotated directly (1):
- dclre1b (DNA cross-link repair 1B): involved in, ISS

GO term: telomeric 3' overhang formation
The formation of the single stranded telomeric 3' overhang, a conserved feature that ranges in length from 12 nt in budding yeast to approximately 500 nt in humans.
Identifier: GO:0031860
Synonyms: telomere 3'-end processing
Parent terms: is a DNA strand elongation; part of telomere capping
